Organism: Homo sapiens
Source: Rat Genome Database disease ontology annotations
Evidence codes: IAGP association of genotype and phenotype

Genes annotated directly (1):
- GRIA2 (glutamate ionotropic receptor AMPA type subunit 2): IAGP from ClinVar; IAGP from OMIM; IAGP from ClinVar PMID:25741868; 2 more

Disease: NEURODEVELOPMENTAL DISORDER WITH LANGUAGE IMPAIRMENT AND BEHAVIORAL ABNORMALITIES
A disease characterized by impaired intellectual development or developmental delay, behavioral abnormalities including autistic features, and language impairment.
Identifier: DOID:9005015
Synonyms: GRIA2-RELATED DISORDER; NEDLIB
Parent terms: is a Neurodevelopmental Disorders; is a Language Development Disorders
